Disease: multiple mitochondrial dysfunctions syndrome 3
Species: Saccharomyces cerevisiae S288C
Database: Alliance of Genome Resources disease annotations
Description: A multiple mitochondrial dysfunctions syndrome that is characterized by loss of previously acquired developmental milestones in the first months or years of life, and has material basis in autosomal recessive inheritance of homozygous mutation in the iron-sulfur cluster assembly factor IBA57 gene on chromosome 1q42.
Identifier: DOID:0080135
Synonyms: IBA57 deficiency; MMDS3
Parent terms: is a autosomal recessive disease; is a multiple mitochondrial dysfunctions syndrome
Evidence codes: IEA electronic annotation

Associated genes (1):
- IBA57 (Iba57p): implicated via orthology, IEA based on IBA57 (Hsa)
